Organism: Homo sapiens
Source: Alliance of Genome Resources disease annotations
Evidence codes: IAGP association of genotype and phenotype

Associated genes (1):
- REEP2 (receptor accessory protein 2): implicated, IAGP

Disease: hereditary spastic paraplegia 72A
A hereditary spastic paraplegia that has material basis in a heterozygous mutation in the REEP2 gene on chromosome 5q31.2.
Identifier: DOID:0110817
Synonyms: autosomal dominant spastic paraplegia type 72; hereditary spastic paraplegia 72; spastic paraplegia 72, autosomal dominant; SPG72
Parent terms: is a autosomal dominant disease; is a hereditary spastic paraplegia
